Organism: Homo sapiens
Source: Harmonizome dataset PFOCR Pathway Figure Associations 2023
Set type: pathway

Genes (21):
- AJUBA (ajuba LIM protein)
- CHAT (choline O-acetyltransferase)
- CRK (CRK proto-oncogene, adaptor protein)
- CRKL (CRK like proto-oncogene, adaptor protein)
- CXCL12 (C-X-C motif chemokine ligand 12)
- CXCR4 (C-X-C motif chemokine receptor 4)
- ECT2 (epithelial cell transforming 2)
- ERBB2 (erb-b2 receptor tyrosine kinase 2)
- FYN (FYN proto-oncogene, Src family tyrosine kinase)
- HDAC6 (histone deacetylase 6)
- ITCH (itchy E3 ubiquitin protein ligase)
- LCK (LCK proto-oncogene, Src family tyrosine kinase)
- LYN (LYN proto-oncogene, Src family tyrosine kinase)
- MAPK3 (mitogen-activated protein kinase 3)
- RHOA (ras homolog family member A)
- SMAD1 (SMAD family member 1)
- SMAD3 (SMAD family member 3)
- SMAD7 (SMAD family member 7)
- TGFA (transforming growth factor alpha)
- TPX2 (TPX2 microtubule nucleation factor)
- ZYX (zyxin)

Set: PMC2637184__F1
New central scaffold for metastasis: parsing HEF1/Cas-L/NEDD9 (Pathway Figure Optical Character Recognition, )
Study: PMC2637184
Link: https://pfocr.wikipathways.org/figures/PMC2637184__F1.html
